GO term: response to melanocyte-stimulating hormone
Species: Bos taurus
Database: Gene Ontology annotations
Description: Any process that results in a change in state or activity of a cell or an organism (in terms of movement, secretion, enzyme production, gene expression, etc.) as a result of a melanocyte-stimulating hormone stimulus. The binding of any one of three melanocyte-stimulating hormones causes dispersal of melanosomes in melanophores of poikilothermic vertebrates.
Identifier: GO:1990680
Synonyms: response to MSH
Parent terms: is a response to peptide hormone
Aspect: biological process
Evidence codes: IEA electronic annotation

Genes annotated directly (1):
- POMC (proopiomelanocortin): involved in, IEA
